Disease: Malignant neoplasm of kidney
Species: Homo sapiens
Database: DisGeNET, all sources
UMLS: C0740457
Class: Neoplastic Process

Score 0.3 or more (45):
- VHL (von Hippel-Lindau tumor suppressor)
- FH (fumarate hydratase)
- FLCN (folliculin)
- BAP1 (BRCA1 associated deubiquitinase 1)
- IL2 (interleukin 2)
- PTEN (phosphatase and tensin homolog)
- TP53 (tumor protein p53)
- MET (MET proto-oncogene, receptor tyrosine kinase)
- SDHB (succinate dehydrogenase complex iron sulfur subunit B)
- GSTT1 (glutathione S-transferase theta 1)
- ABCB1 (ATP binding cassette subfamily B member 1)
- CDKN1B (cyclin dependent kinase inhibitor 1B)
- NDRG1 (N-myc downstream regulated 1)
- TSC2 (TSC complex subunit 2)
- AXL (AXL receptor tyrosine kinase)
- CCND1 (cyclin D1)
- BRAF (B-Raf proto-oncogene, serine/threonine kinase)
- CYP1A1 (cytochrome P450 family 1 subfamily A member 1)
- NF2 (NF2, moesin-ezrin-radixin like (MERLIN) tumor suppressor)
- MAPK1 (mitogen-activated protein kinase 1)
- MAPK3 (mitogen-activated protein kinase 3)
- PTGS2 (prostaglandin-endoperoxide synthase 2)
- SOD2 (superoxide dismutase 2)
- TNFSF10 (TNF superfamily member 10)
- ATP7B (ATPase copper transporting beta)
- BRCA2 (BRCA2 DNA repair associated)
- KYAT1 (kynurenine aminotransferase 1)
- EIF4EBP1 (eukaryotic translation initiation factor 4E binding protein 1)
- TNFRSF9 (TNF receptor superfamily member 9)
- RAF1 (Raf-1 proto-oncogene, serine/threonine kinase)
- RANBP1 (RAN binding protein 1)
- SLC5A5 (solute carrier family 5 member 5)
- HLTF (helicase like transcription factor)
- AURKA (aurora kinase A)
- TPH1 (tryptophan hydroxylase 1)
- TPT1 (tumor protein, translationally-controlled 1)
- IL32 (interleukin 32)
- DNM3 (dynamin 3)
- HPGDS (hematopoietic prostaglandin D synthase)
- UBE2T (ubiquitin conjugating enzyme E2 T)
- BCOR (BCL6 corepressor)
- HAMP (hepcidin antimicrobial peptide)
- FIGNL1 (fidgetin like 1)
- RASSF5 (Ras association domain family member 5)
- ESCO2 (establishment of sister chromatid cohesion N-acetyltransferase 2)

Score 0.1 to 0.3 (4):
- TFE3 (transcription factor binding to IGHM enhancer 3)
- VEGFA (vascular endothelial growth factor A)
- CD274 (CD274 molecule)
- MIR21 (microRNA 21)

Score below 0.1, mostly text-mined (615):
EGFR EPAS1 MTOR CTNNB1 HIF1A MITF CXCR4 LARP6 CA9 CTLA4 IL6 MDM2 PIK3CA PIK3CB PIK3CD PIK3CG TFEB SPOP AKT1 BCL2 CD44 FHIT GSTM1 PDCD1 RASSF1
RNF139 BHD FBXW7 MALAT1 CAV1 CSF2 CYP1B1 SARDH GABPA IFNA1 IFNA13 KDR MMP2 NFE2L2 CXCL12 SORD TGFB1 TNF RALBP1 SDS TBC1D9 HAVCR1 SETD2 PBRM1 ACKR3
FNIP2 JADE1 AMER1 MIR122 MIR183 MIR210 PLIN2 AGER ALB KLK3 B2M CASP1 CDH6 CDKN1A CDKN2A CEACAM5 CLU COMT VCAN DIO1 EPO FN1 FOLH1 HNF4A HSF1
IL4 IL10 IL16 LGALS3 EPCAM MCAM MMP1 MYC NME1 PIK3R1 PKM RAP1GAP REN S100A8 SFRP1 STAT3 TCF21 TGFA VDR VIM PROM1 SQSTM1 SLC16A4 SLC16A3 KL
CLOCK DLEC1 MYBBP1A COPS5 DKK1 KDM6B SMUG1 AMACR SOSTDC1 DKK3 PDCD4 KDM3A TCHP TMEM106A ZBTB7C MIR106B MIR182 MIR23B MIR27A MAP1LC3C DUXAP8 NAT2 ABO ACR ACO2
ACTB ACYP2 ADAM10 ADORA2A AFP AGTR1 AHR ALDH9A1 ALOX5 ANXA2 ANXA5 APAF1 APOA1 APOH AR ATP1A1 ATP12A ATP1B1 ATP4A AVP BBS2 BRCA1 BTG1 DDR1 CALCA
CALM1 CALM2 CALM3 CASP3 CASP5 CASP8 CAV2 RUNX2 RUNX1 RUNX3 KRIT1 CCND2 CCNG2 CD28 CD40LG CD74 CDC42 CDK2 CDK5 CDKN2B CDR2 CEACAM3 CEACAM7 CCR4 ABCC2
COL1A1 KLF6 CREB1 CRH CRHBP CRP CRY2 CRYZ CTAG1B CTSB CTSK CYP3A4 CYP11B1 CYP11B2 CYP17A1 DAPK1 DBP ACE DDT DEFB1 TIMM8A DMRT1 E2F1 EGR1 ELF5
EPHA3 EPHB2 ERBB2 ERCC4 EZH2 F12 PTK2B FASN FOXM1 MLANA FLT1 FRK FRZB NR5A1 G6PD GABPB1 GAS6 GATA3 GDF9 GJB1 GLO1 GLS CXCR3 GPX1 GRN
GRP GRPR GTF2H1 HGF HMOX1 HNRNPA1 HOXC@ HRAS HRC HSP90AA1 HSPD1 ICAM1 IDH1 IFI27 IFNG IGF1R IGFBP3 IGFBP7 IL2RA IL7 CXCL8 IL13 IL15 IL18 INSRR
PDX1 ISG20 ITGB2 KIR3DL1 KISS1 KIT KIF11 KRAS L1CAM LDHA LEP MARCKS MC2R ME1 MME MMP9 MMP16 MRC1 MSH2 MT-CO2 MYB MYCL NGFR NPAS2 SLC11A2
NT5E ROR1 NUCB2 ODC1 OGG1 PRDX1 PAK1 PRKN PAX2 PCNA PDGFRB PDK1 PER1 SLC25A3 SERPINA1 PIK3R2 PIN1 PKD1 PLAG1 PON1 PPARG PRKCA MAPK8 MAPK13 MAP2K1
PRODH PROS1 PSG2 PSMA5 PSMD9 PTHLH PVT1 PYCR1 RAB27B MOK RCN1 REG1A RELA RHEB ROBO1 ROCK1 RORA RPL17 RPS15A S100A1 S100B CCL2 SDHD SEA SFPQ
SFRP2 SFRP5 SRSF1 SRSF2 SGK1 SHBG SKP2 SLC2A1 SLC3A2 SLC12A3 SLC16A1 SLC22A3 SMARCA1 SNAI1 SNCA SPINK1 SPP1 STAT5A STAT5B SYK SYT1 ADAM17 TAFAZZIN ELOC TCF4
TGM2 THOP1 THRB TIMP2 TIMP3 TP73 TRPC4 TSC1 TYMS UGT1A UGT2B7 KDM6A NSD2 WT1 XPO1 XRCC1 ZFX ZNF99 ZNF154 BTG2 PAX8 SEMA3B PDHX CDR3 MLRL
KDM5C ARID1A BRAP CUL1 PPM1D COPS3 UNC5C ADAM9 TNFRSF6B NR1I2 ARHGEF7 SPHK1 MBD2 TOP3B SELENBP1 SART1 RGN LATS1 CBFA2T2 DCLK1 MTA2 PTTG1 KLF4 TRIP11 NHERF1
ABCG2 QKI NPEPPS FEZ1 PCLAF MAML1 KEAP1 SPATA2 MELK ZEB2 NR1D2 RBX1 ABCB6 PTPRU USH1C SGK2 TRAP1 NAMPT DHRS2 PLIN3 PAK4 CIB1 ZNRD2 GLRX3 CXCL13
POSTN NPRL2 KHDRBS1 DCTN6 CHL1 GIPC1 PGRMC1 NMU PPARGC1A COPS8 ESM1 LZTS1 WIF1 CHEK2 CHP1 KLF8 PHLDA1 NLRP1 PLA2R1 KANK1 PPP1R13B CRTC1 SIRT3 SF3B3 CABIN1
CORO1C NUP62 GABARAPL1 PRDX5 RCHY1 CHMP2B CACYBP DKK2 IL37 TMEM97 PYCARD TBK1 UHRF1 OSGIN1 PSAT1 ST6GALNAC6 F11R TMED7 NDUFA13 ADIPOR1 APH1A ANGPTL4 ING4 DCTN4 HSPA14
PLAC8 GDE1 CCHCR1 DLL4 PPP1R12C ERCC6L MKS1 PINX1 TESC TMEM45A SUPT20H RADIL AP5M1 PANX2 RETN SLC12A9 CIAPIN1 NDRG2 EPB41L5 CXCL16 LRRC4 NOD2 GORASP1 CDCP1 WNK1
TRPM8 FSD1 MUL1 MCPH1 CAMKMT NANOG GRHL2 ZC3H12A SCUBE1 CDK5RAP3 PPP1R2C PDCD1LG2 CD276 COL18A1 VMP1 ARHGAP24 BCL2L12 FSD1L AKT1S1 SYVN1 HAVCR2 ATG16L2 STARD13 DERL3 CHRDL1
TBCK TTYH2 MUC16 FNIP1 EGLN2 NLRP3 DIRC1 TWIST2 TMEM132D GATA5 CREB3L4 C1orf52 GPBAR1 AMOT CBLL2 RHOV KLHDC8B C4orf46 HOXA11-AS CTAG1A STXBP4 FNDC5 MIR23AHG SACK1H ZAR1
LINC01193 TICAM2 TMIGD1 LINC01194 MIRLET7I MIR106A MIR10B MIR125A MIR133A2 MIR141 MIR145 MIR154 MIR155 MIR15A MIR17 MIR199B MIR203A MIR205 MIR211 MIR221 MIR223 MIR224 MIR27B MIR320A MIR33A
MIR34B MIR93 MIR17HG PRDM16-DT MIAT MIR375 DUXAP9 MIR429 MIR363 MIR452 MIR146B MIR494 MIR497 MIR510 MIR455 LINC00273 HNRNPA1P10 MIR411 MIR576 MIR588 MIR622 MIR630 FILNC1 CD24 KLLN
TMED7-TICAM2 MIR1260B MICA EGFR-AS1 RPL17-C18orf32 RAB4B-EGLN2 ERVE-4 LINC-ROR ZFPM2-AS1 IRAIN MTCO2P12 LINC01852 LNCARSR LINC02605 H3P23
